DMRT2 (doublesex and mab-3 related transcription factor 2)
Homo sapiens, ChEA3 tissue library, breast

Content: genes co-expressed with the factor in samples of this tissue

Co-expressed genes (300):
RP11-434D2.11, SPSB4, CDCA4P3, MPST, ANKRD60, EVPLL, CORO2B, GRM8, CTD-2151A2.2, RP11-172C16.5, STATH, CASP1P1, PCNPP2, RP11-140I16.2, RP11-366M4.12, RPL19P1, OR4U1P, AIFM1P1, RP11-270B14.1, RBPJP7, ELK1P1, VN1R6P, TSEN15P1, GAPDHP57, RP11-168P6.2,
RP11-208C17.4, CTBP2P5, HNRNPKP3, FAM43B, UBE2DNL, IQSEC3P1, RP11-235D19.2, RP11-552J9.6, LRP4, RP11-700E23.3, SNRPCP6, USP17L19, AC074367.1, RP11-548K12.9, OR2W6P, TEP1, RP13-177J6.1, RP13-177J6.2, AC073464.4, SAXO5, MEP1B, ANKMY1, RP11-134G8.2, OR8B10P, RP11-81A1.3,
RP11-544A12.5, DRP2, CLRN1, TBC1D3P4, MTCYBP15, SPATA31A5, MTND4P19, RP11-263I1.1, BRDTP1, TRBV6-8, OR8B3, FKBP4P1, SPHAR, CUL4AP1, RP11-323I15.3, RP4-533D7.3, CROCCP5, PIGFP3, AC084121.17, AC007064.25, UBE3D, RP11-34H11.6, RP11-170L3.6, RPS27P1, AC004911.2,
IZUMO3, OR7E145P, OR5B1P, PRAMEF31P, MTND6P7, TSBP1, RP11-652G5.1, MTCYBP27, RP11-359H3.4, CNN2P8, RP11-375A20.1, WDR70, RPL7P14, CNN2P6, IGHV3OR16-15, RP11-638I8.1, ZFYVE19, RBPJP2, MYO1A, H3P44, SGF29, OFD1P6Y, RP11-498D10.8, TRIM51HP, YBX1P8,
RPL7P53, PRM1, OR5B15P, RP11-84O12.2, RPL23AP84, RP11-174O3.4, SEC14L4, RP11-235E17.5, CARINH, DCLK3, LYZL4, DMRTC2, IAPP, CMA1, ITGAD, RPS3AP39, GRK7, IKZF4, TBC1D3P3, SHC1P2, RP11-1348G14.7, NTF6A, RP11-434D2.8, ASS1P5, C19orf81,
CTC-559E9.12, AK3P4, OR2B8, SLC10A3, RWDD2A, GAGE12C, GAGE12D, FHL5, CH17-38B12.4, GDPD3, HNRNPA1P42, OR8B2, NEDD9, CTD-2353N24.1, RP11-15H7.2, CTD-2089O24.2, RP11-159H22.1, RP4-604G5.3, RBPJP6, RP11-665E10.1, MAPK6P4, BPIFA3, RP11-702C7.1, RP11-40G16.1, RPS7P5,
EIF3G, GXYLT1P5, TSPAN16, MTND6P15, AKT2, TPMT, RP11-101E19.8, OR9A3P, CYP4F60P, RPL23AP45, DIRAS2, RP11-158O16.1, AC074019.2, RP11-434D2.10, HSPA8P16, CTNNA1P1, RPS17P14, PACRG, ZNF285CP, TAGLN2, CD33, RFT1, CSTL1, RP13-672B3.2, RP11-562A8.1,
ZMYND19P1, RNF121, LIPI, RDM1, PRAC2, RP11-310N16.1, AOX2P, TRBV25-1, RPL7P48, PCCA, TRBV6-3, GPR149, FRRS1L, USP41P, IGKV3D-31, PRR14, CYP4F32P, RP13-383K5.4, RP11-198M15.1, PRPSAP1, RP5-837I24.5, ECT2L, RPL3P2, BTF3P6, CRTC1,
CASP1P2, RP11-440D17.6, TOMM20P4, KCNN1, TBC1D3P5, NSUN5, AC004129.9, ABC7-42404400C24.1, CR1, RP11-369K16.1, FBXO11, RP11-305L7.5, STARD9, ZNF72BP, SLC13A2, TERB1, NUAK2, PRAMEF36P, ABHD12, LINC00431, HLA-W, TRBV11-3, AP000687.1, MRPL22P1, SEPSECS,
CSMD2, MEFV, MTND6P12, NCR1, RPL23AP76, KCNK10, CDH23, AK8, ZNF800, MTND1P33, CTB-60B18.22, NRG2, CYP2C56P, ARHGAP28, SHANK1, PRELID3BP2, OR1X5P, RTEL1P1, ASS1P4, CH17-223I5.7, RP11-498M14.2, RP11-534P19.1, PLA2G2E, OR2H1, RUFY4,
RP11-561C5.7, GCM2, CH17-223I5.1, SIGLEC29P, LA16C-349E11.1, CTD-2503O16.3, RP11-331H2.4, HMGN2P46, RP11-113K21.1, SAPCD2P1, RP1-37N7.5, RP11-684B20.1, RP11-71B7.1, RP11-356O22.4, KRTAP25-1, DNAJC19P1, FOXD2, LYPLA2P1, RPL23P11, SLC25A6P4, EDDM3A, GRPEL2P3, IGHV1-17, RCC2P1, MOS,
BECN1P2, RP11-1236K1.8, RP11-1030E3.2, RP11-106M3.5, PDHA2, CIDECP1, CLCN2, RP11-254G11.1, PPP1R1AP2, RP1-276J11.3, RP11-588F10.1, RP5-1136G2.1, RP11-524L6.4, FAM218BP, RP5-860F19.8, SNX18P24, RP11-366M4.15, IGFL1P2, AP000648.3, ORC1, CAMK1G, DGKZP1, GAPDHP36, STPG3, INPP5A
